Organism: Homo sapiens
Source: Harmonizome dataset Reactome Pathways 2014
Set type: pathway

Genes (42):
ALYREF, CDC40, CLP1, CPSF1, CPSF2, CPSF3, CPSF7, CSTF1, CSTF2, CSTF3, DHX38, LSM10, LSM11, MAGOH, NCBP1, NCBP2, NUDT21, PABPN1, PAPOLA, PCF11, RBM8A, RNPS1, SLBP, SNRPB, SNRPD3,
SNRPE, SNRPF, SNRPG, SRRM1, SRSF1, SRSF11, SRSF2, SRSF3, SRSF4, SRSF5, SRSF6, SRSF7, SRSF9, U2AF1, U2AF2, UPF3B, ZNF473

Set: RNA Polymerase II Transcription Termination
The process in which the synthesis of an RNA molecule by RNA polymerase II using a DNA template is completed. (Gene Ontology, GO_0006369)
Link: http://www.reactome.org/PathwayBrowser/#/R-HSA-73856
